# familial nephrotic syndrome

Organism: Rattus norvegicus
Source: Rat Genome Database disease ontology annotations
Evidence codes: ISO sequence orthology

A nephrotic syndrome that has material basis in genetic mutations.

Genes annotated directly (2):
- Lamb2 (laminin subunit beta 2): ISO from ClinVar PMID:25741868
- Nphs2 (NPHS2 stomatin family member, podocin): ISO from ClinVar PMID:10742096; ISO from ClinVar PMID:11805166

Further genes annotated to more specific terms (45):
Alg1, Anxa5, Apoe, Arhgdia, Avil, Axdnd1, Bmp7, Ccl11, Col4a4, Col4a5, Coq8b, Crb2, Daam2, Dgke, Emp2, Fat1, Kank2, Kirrel1, Kirrel2, Lama5, Magi2, Mmp1, Nos1ap, Nphs1, Nr3c1,
Nup107, Nup133, Nup160, Nup205, Nup85, Nup93, Pkd1, Pla2g7, Plce1, Ppp2r5d, Ptpro, Ren, Sgpl1, Smarcal1, Spink1, Tbc1d8b, Trpc6, Ttc21b, Wt1, Xpo5

Identifier: DOID:2590
Synonyms: CNF; congenital nephrosis; congenital nephrotic syndrome; genetic nephrotic syndrome; hereditary nephrotic syndrome; hereditary nephrotic syndromes
Parent terms: is a monogenic disease; is a nephrotic syndrome
Child terms with annotated genes: nephrotic syndrome type 26 (1); nephrotic syndrome type 24 (1); nephrotic syndrome type 20 (1); RENI syndrome (1); nephrotic syndrome type 15 (1); nephrotic syndrome type 16 (1); nephrotic syndrome type 2 (21); nephrotic syndrome type 13 (1); nephrotic syndrome type 3 (1); nephrotic syndrome type 4 (1); nephrotic syndrome type 6 (1); nephrotic syndrome type 11 (1); nephrotic syndrome type 10 (1); nephrotic syndrome type 12 (2); nephrotic syndrome type 7 (1); nephrotic syndrome type 8 (1); nephrotic syndrome type 1 (12); nephrotic syndrome type 9 (1); nephrotic syndrome type 17 (1); nephrotic syndrome type 18 (1); nephrotic syndrome type 19 (1); nephrotic syndrome type 23 (1); nephrotic syndrome type 21 (1); nephrotic syndrome type 22 (1); Congenital Nephrotic Syndrome with or without Ocular Abnormalities (3)
